Organism: Rattus norvegicus
Source: Gene Ontology annotations
Aspect: biological process
Evidence codes: IBA biological aspect of ancestor; IEA electronic annotation; ISO sequence orthology; ISS sequence or structural similarity

Genes annotated directly (7):
- Trim21 (tripartite motif-containing 21): involved in, IEA; ISO
- Dyrk3 (dual specificity tyrosine phosphorylation regulated kinase 3): involved in, ISS; IBA; ISO
- Kif5b (kinesin family member 5B): involved in, ISO
- Vcp (valosin-containing protein): involved in, ISS; IEA; ISO
- Faf2 (Fas associated factor family member 2): involved in, ISS; ISO
- Klc1 (kinesin light chain 1): involved in, ISO
- Zfand1 (zinc finger AN1-type containing 1): involved in, IBA; IEA; ISO

GO term: cytoplasmic stress granule disassembly
The disaggregation of a cytoplasmic stress granule into its constituent protein and RNA parts.
Identifier: GO:0035617
Parent terms: is a protein-RNA complex disassembly; is a organelle disassembly
